Organism: Homo sapiens
Source: ChEA3 tissue library, all tissues
Content: genes co-expressed with the factor in samples of this tissue

Co-expressed genes (300):
HOXB3, HOXB1, HOXB6, HOXB4, PLEKHF1, COL5A3, PFN1, HOXA9, ZFP36L2, HOXB8, HOXB9, CCDC85B, MYDGF, HNRNPA3P13, HOXA2, LYL1, CYTL1, MPG, ARL6IP4, CBFA2T3, IGFLR1, EIF5A, E2F4, NFE2, DRAP1,
OR8B7P, HOXB5, TRAV12-2, STING1, IL32, RIN3, HHEX, TMUB1, SF3A2, GMFG, FOXD1, FPGS, BST2, RNF126, RP11-69L16.5, CLDN5, LYSMD2, TRAC, CNOT3, RNPS1P1, FAM30C, GBA1LP, EEF1B2P8, IGHJ2P, DIPK1B,
YIF1B, EVA1B, SPINK2, PEDS1-UBE2V1, PRCC, AURKAIP1, AC004057.1, PTPRCAP, ARHGDIB, HOXA10, RBM42, NOC4L, PHF19, SSBP4, CBR3, RANBP1, HOPX, SUMO3, CD2, GATA2, SDF2L1, H1-10, YDJC, COPE, FAM30B,
AC012314.1, AC012314.2, AC012314.3, AC012314.4, AC012314.5, AC012314.6, SRRT, PPP4C, PRADC1P1, LIMD2, HOXA5, CTSW, HNRNPKP2, ZNF174, RPSAP9, CXCR6, SZRD1, RP11-419N10.5, ARPC1B, RPS6, PPP1CA, ABHD14B, PRAME, RALY, PYCR2,
TRAV25, WASH3P, INKA1, LYPLA2P1, AP003419.11, RPL7P35, RPS2, VAMP8, RPS26P31, RPS2P46, BBLN, WASH7P, CIZ1, PTPN7, NOP53, RPS2P5, ULK3, SSTR2, HOXA6, RNF220, PSME1, FAM178B, AC093724.2, APOBEC3C, AQP11,
SCARF2, RP11-382B18.5, FXYD5, TRBV2, POLDIP2, EGFL7, WDR46, CD27, TUSC1, PTGER4, GADD45GIP1, SNAPC2, SASH3, CFL1, SIRPAP1, RPL23AP42, GTF3A, ESYT1, SSNA1, RP11-355O1.7, SCAND1, RPL10A, TCHHL1, APOBEC3G, TRBV14,
MAZ, STAT5A, FTH1P23, LAGE3, ANP32B, ICAM3, GNA15, SENP3, CD3D, ZNF580, FERMT3, SNRPA, FAUP1, TRAPPC1, SLC39A3, PSMB10, CD52, CTAG1B, C11orf68, AC010970.2, PPAN, TTC24, RAC2, RP11-777J24.1, SRSF9,
MYL6P5, RASSF1, RPS7P10, HLA-U, MED15, MYB, DCAF15, IL2RG, UROD, TRADD, ATXN2L, CTD-3035D6.1, TRABD, CBX3P4, MZT2B, AD000671.6, MEN1, ARPC2, GFOD3P, EIF3G, TALDO1, MACROH2A1, GFER, NUBP2, RP3-486I3.4,
SCMH1, UBALD1, AP000281.1, CD34, MRPL4, PKN3, KLRC1, LCK, CTBP2P6, TSPO, ADAMTS14, UQCRFS1, GS1-600G8.4, STIM1, SSX1, ADRM1, ZYX, CYP4F35P, AC145212.1, MFNG, STUB1, UBA7, XXBAC-BPG181B23.6, TRAF3IP3, SEPTIN1,
TGFB1, RPSAP5, GLIPR1, RP1-206D15.5, CDKN2A, NOB1, METTL26, RPL10, CTAG1A, OGFOD2, FBRS, HSF1, NUCB1, SHKBP1, RNF167, NAA80, EMD, UBA5, RPL29, TRBC2, CHMP6, TRAV8-3, FBXO4, ZBTB45, RP11-50E11.2,
IRF2BP1, ORAI3, INO80E, RP11-330L19.1, SH3BGRL3, ABCB10P4, KICS2, KCTD5, TRBV27, VARS1, PRELID1, SDF4, RASAL3, PRSS21, KCNH2, UBE2L3, RPL18A, PIM1, TMEM250, TRAJ30, CLASRP, HMGN2P21, CCDC124, RPL5, FARSA,
RHOT2, AKAP17A, TMED9, SLC38A10, DSCR4, CCL4L2, CICP16, HOXC10, CTD-2192J16.15, RPS4X, PCBP2, UFD1, AL592183.1, ACADS, RPS2P28, HNRNPLP1, AC002985.3, REEP4, TAGLN2, CPTP, HOXA4, IGHJ1, TMEM256-PLSCR3, CTDNEP1, RPL35P2

Transcription factor: HOXB2 (homeobox B2)
